Organism: Homo sapiens
Source: Enrichr library Virus-Host PPI P-HIPSTer 2020
Set type: human proteins that interact, or are predicted to interact, with a virus or viral protein
Resource: http://phipster.org/

Genes (11):
GRB2 TP53 APP NPM1 UBC CUL1 CDK2 YWHAG CUL3 SUMO2 YWHAZ

Set: Human rhinovirus A36 3D (polymerase)
